MISP (Homo sapiens): relations recorded in curated interaction databases

MISP interacts with ACTB (IntAct/BioGRID) [PMID 26496610]; ACTMAP (IntAct/BioGRID) [PMID 32296183]; ACTR2 (IntAct/BioGRID) [PMID 26496610]; ADAMTS1 (BioGRID) [PMID 33961781]; ADAMTS12 (BioGRID) [PMID 33961781]; AHCY (IntAct) [PMID 28877994]; AMD1 (IntAct/BioGRID) [PMID 28514442, 33961781]; ANLN (IntAct/BioGRID) [PMID 26496610, 31586073, 33961781]; ANXA2 (BioGRID) [PMID 33961781]; ARL4C (BioGRID) [PMID 33961781]; B3GALT4 (BioGRID) [PMID 33961781]; B4GALT2 (BioGRID) [PMID 33961781]; BLZF1 (IntAct/BioGRID) [PMID 32296183]; BOLL (IntAct) [PMID 32296183]; BRF1 (BioGRID) [PMID 30413534]; BTRC (BioGRID) [PMID 36199071]; CAPN10 (BioGRID) [PMID 33961781]; CAPZA2 (IntAct/BioGRID) [PMID 26496610]; CCDC33 (BioGRID) [PMID 32296183]; CD48 (BioGRID) [PMID 33961781]; CDK1 (BioGRID) [PMID 23574715]; CDK7 (BioGRID) [PMID 36042349]; CDPF1 (IntAct/BioGRID) [PMID 32296183]; CENPE (IntAct/BioGRID) [PMID 26496610]; CEP76 (IntAct/BioGRID) [PMID 32296183].
MISP interacts with CHMP4B (BioGRID) [PMID 31586073]; CHMP4C (BioGRID) [PMID 31586073]; CIAO2A (BioGRID) [PMID 33961781]; CIT (BioGRID) [PMID 31586073]; CLEC11A (BioGRID) [PMID 33961781]; CRBN (IntAct/BioGRID) [PMID 32296183]; CTTN (IntAct) [PMID 28877994]; D2HGDH (BioGRID) [PMID 33961781]; DBN1 (IntAct/BioGRID) [PMID 26496610]; DCTN1 (BioGRID) [PMID 23574715]; DDX39B (BioGRID) [PMID 35973989]; DNAJC7 (IntAct/BioGRID) [PMID 26496610]; DPH2 (IntAct/BioGRID) [PMID 32296183]; DPPA4 (IntAct/BioGRID) [PMID 32296183]; DUSP4 (IntAct/BioGRID) [PMID 31980649]; DYRK1B (IntAct/BioGRID) [PMID 28514442, 33961781]; ECT2 (BioGRID) [PMID 31586073]; EFHC2 (IntAct/BioGRID) [PMID 32296183]; EFNA2 (BioGRID) [PMID 33961781]; EMC4 (BioGRID) [PMID 27342126]; ENKD1 (IntAct/BioGRID) [PMID 32296183]; EPB41L1 (IntAct/BioGRID) [PMID 28514442, 33961781]; EPB41L3 (IntAct/BioGRID) [PMID 28514442, 33961781]; EPHA7 (BioGRID) [PMID 33961781]; ERH (IntAct/BioGRID) [PMID 20360068].
MISP interacts with ERLEC1 (BioGRID) [PMID 33961781]; EZR (IntAct/BioGRID) [PMID 28514442, 32296183, 33961781]; FANCD2 (BioGRID) [PMID 31180492]; FARP2 (IntAct/BioGRID) [PMID 28514442, 33961781]; FHL2 (IntAct/BioGRID) [PMID 32296183]; FHL5 (IntAct/BioGRID) [PMID 32296183]; FLNA (IntAct/BioGRID) [PMID 26496610]; FOXRED2 (BioGRID) [PMID 33961781]; FSCN1 (BioGRID) [PMID 31298480]; FSTL4 (BioGRID) [PMID 33961781]; GAK (IntAct/BioGRID) [PMID 26496610]; GOLGA2 (IntAct/BioGRID) [PMID 32296183]; GPR55 (BioGRID) [PMID 33961781]; GPRASP3 (IntAct/BioGRID) [PMID 32296183]; GSK3A (BioGRID) [PMID 36779422]; GSK3B (BioGRID) [PMID 36779422]; H4C1 (BioGRID) [PMID 30804502]; H4C11 (BioGRID) [PMID 30804502]; H4C12 (BioGRID) [PMID 30804502]; H4C13 (BioGRID) [PMID 30804502]; H4C14 (BioGRID) [PMID 30804502]; H4C15 (BioGRID) [PMID 30804502]; H4C16 (BioGRID) [PMID 30804502]; H4C2 (BioGRID) [PMID 30804502]; H4C3 (BioGRID) [PMID 30804502].
MISP interacts with H4C4 (BioGRID) [PMID 30804502]; H4C5 (BioGRID) [PMID 30804502]; H4C6 (BioGRID) [PMID 30804502]; H4C8 (BioGRID) [PMID 30804502]; H4C9 (BioGRID) [PMID 30804502]; HDAC6 (BioGRID) [PMID 35676659]; HLA-DPB1 (BioGRID) [PMID 33961781]; HNRNPH1 (BioGRID) [PMID 26760575]; HNRNPK (IntAct/BioGRID) [PMID 32296183]; HSF2BP (IntAct/BioGRID) [PMID 32296183]; HSPA12A (IntAct/BioGRID) [PMID 28514442]; HSPA1A (BioGRID) [PMID 32687490]; HSPA1B (BioGRID) [PMID 32687490]; HSPA7 (BioGRID) [PMID 32687490]; HSPB2 (IntAct/BioGRID) [PMID 32296183]; HSPB2-C11orf52 (BioGRID) [PMID 32296183]; HSPB8 (IntAct/BioGRID) [PMID 32296183]; IKZF3 (IntAct/BioGRID) [PMID 32296183]; IL12RB1 (BioGRID) [PMID 33961781]; INAVA (BioGRID) [PMID 33961781]; IQGAP1 (IntAct/BioGRID) [PMID 26496610]; IRAK1BP1 (IntAct/BioGRID) [PMID 32296183]; ISG15 (BioGRID) [PMID 33024031]; KIF14 (BioGRID) [PMID 31586073]; KIF20A (BioGRID) [PMID 31586073].
MISP interacts with KIF23 (BioGRID) [PMID 31586073]; KLHDC3 (IntAct/BioGRID) [PMID 28514442, 33961781]; KLHL1 (BioGRID) [PMID 33961781]; KLHL14 (BioGRID) [PMID 33961781]; KLK15 (BioGRID) [PMID 33961781]; KRTAP12-3 (IntAct/BioGRID) [PMID 32296183]; L3HYPDH (BioGRID) [PMID 33961781]; LIMA1 (IntAct/BioGRID) [PMID 26496610]; LMO1 (IntAct/BioGRID) [PMID 32296183]; LMO2 (IntAct/BioGRID) [PMID 32296183]; MAP1LC3B (BioGRID) [PMID 33545068]; MAP1LC3C (IntAct/BioGRID) [PMID 32296183]; MAPRE1 (IntAct/BioGRID) [PMID 23574715, 26496610]; MORN3 (IntAct/BioGRID) [PMID 32296183]; MORN5 (IntAct/BioGRID) [PMID 32296183]; MOSPD2 (IntAct) [PMID 29858488]; MSN (IntAct/BioGRID) [PMID 28514442]; MYH9 (IntAct/BioGRID) [PMID 26496610]; MYO18A (IntAct/BioGRID) [PMID 26496610]; MYO19 (IntAct/BioGRID) [PMID 26496610]; MYO1C (IntAct/BioGRID) [PMID 26496610]; MYO5C (IntAct/BioGRID) [PMID 26496610]; NAAA (BioGRID) [PMID 33961781]; NAPA (IntAct) [PMID 28877994]; NAPG (IntAct) [PMID 28877994].
MISP interacts with NFE2L2 (IntAct) [PMID 34591642]; NPAS1 (BioGRID) [PMID 33961781]; NUBP2 (BioGRID) [PMID 33961781]; NUPR1 (BioGRID) [PMID 32780723]; OBSL1 (IntAct/BioGRID) [PMID 28514442, 33961781]; OCRL (IntAct) [PMID 25107275]; OIP5 (IntAct/BioGRID) [PMID 32296183]; OVOL2 (BioGRID) [PMID 35896951]; PAX6 (IntAct/BioGRID) [PMID 32296183]; PDLIM7 (IntAct/BioGRID) [PMID 26496610]; PFDN5 (IntAct/BioGRID) [PMID 32296183]; PHGDH (IntAct) [PMID 28877994]; PHLPP1 (BioGRID) [PMID 33397691]; PIH1D1 (IntAct/BioGRID) [PMID 32296183]; PIH1D2 (IntAct/BioGRID) [PMID 32296183]; PIK3CA (IntAct) [PMID 34591642]; PINK1 (BioGRID) [PMID 31300519]; PLEKHA7 (IntAct) [PMID 28877994]; PNMA2 (IntAct/BioGRID) [PMID 32296183]; PPP1CB (IntAct/BioGRID) [PMID 26496610]; PPP1CC (BioGRID) [PMID 30344098]; PPP1R16B (IntAct/BioGRID) [PMID 32296183]; PRC1 (BioGRID) [PMID 31586073]; PRELP (BioGRID) [PMID 33961781]; PRR5L (IntAct/BioGRID) [PMID 32296183].
MISP interacts with PTK2 (BioGRID) [PMID 23574715]; RABEPK (IntAct/BioGRID) [PMID 28514442, 33961781]; RANBP9 (BioGRID) [PMID 35833506]; RCCD1 (BioGRID) [PMID 33961781]; RDX (IntAct/BioGRID) [PMID 28514442, 33961781]; RIBC1 (IntAct/BioGRID) [PMID 32296183]; RINT1 (IntAct/BioGRID) [PMID 32296183]; RMC1 (IntAct/BioGRID) [PMID 33144569]; RNF113A (BioGRID) [PMID 35819319]; RNF4 (BioGRID) [PMID 32521226]; RPN1 (IntAct) [PMID 28877994]; RPRD1B (IntAct) [PMID 28877994]; RPS6KA1 (IntAct/BioGRID) [PMID 28514442, 33961781]; RPS6KA2 (IntAct/BioGRID) [PMID 28514442, 33961781]; RPS6KA3 (IntAct/BioGRID) [PMID 28514442, 33961781]; RPSA (IntAct) [PMID 28877994]; RRBP1 (IntAct) [PMID 28877994]; RSPRY1 (IntAct) [PMID 28877994]; RUSC1 (IntAct/BioGRID) [PMID 32296183]; SAFB (IntAct) [PMID 28877994]; SDC4 (IntAct) [PMID 28877994]; SEC13 (IntAct) [PMID 28877994]; SEC23A (IntAct) [PMID 28877994]; SEC23B (IntAct) [PMID 28877994]; SEC24C (IntAct) [PMID 28877994].
MISP interacts with SEH1L (IntAct) [PMID 28877994]; SEMA7A (IntAct) [PMID 28877994]; SEPHS1 (IntAct) [PMID 28877994]; SEPTIN2 (IntAct) [PMID 28877994]; SEPTIN7 (IntAct) [PMID 28877994]; SERPINH1 (IntAct) [PMID 28877994]; SET (IntAct) [PMID 28877994]; SETD1A (IntAct) [PMID 28877994]; SF1 (IntAct) [PMID 28877994]; SF3A2 (IntAct) [PMID 32296183]; SFPQ (IntAct) [PMID 28877994]; SGF29 (IntAct) [PMID 28877994]; SGTA (IntAct) [PMID 28877994]; SH3GL1 (IntAct) [PMID 28877994]; SH3KBP1 (IntAct) [PMID 28877994]; SHKBP1 (IntAct) [PMID 28877994]; SIPA1L3 (IntAct) [PMID 28877994]; SLBP (IntAct) [PMID 28877994]; SMN1 (IntAct) [PMID 28877994]; SMN2 (IntAct) [PMID 28877994]; SMTN (IntAct) [PMID 28877994]; SNRNP70 (IntAct) [PMID 28877994]; SNW1 (IntAct/BioGRID) [PMID 28877994, 32296183]; SNX9 (IntAct) [PMID 28877994]; SOCS7 (IntAct/BioGRID) [PMID 32296183].
MISP interacts with SORBS1 (IntAct) [PMID 28877994]; SORBS2 (IntAct) [PMID 28877994]; SPATC1L (IntAct/BioGRID) [PMID 32296183]; SPATS1 (IntAct/BioGRID) [PMID 32296183]; SPINT1 (IntAct) [PMID 28877994]; SPTAN1 (IntAct) [PMID 28877994]; SPTBN1 (IntAct) [PMID 28877994]; SQSTM1 (IntAct) [PMID 28877994]; SRC (IntAct) [PMID 28877994]; SRRM2 (IntAct) [PMID 28877994]; SRRT (IntAct) [PMID 28877994]; SSR1 (IntAct) [PMID 28877994]; STOML2 (IntAct) [PMID 28877994]; STON2 (IntAct) [PMID 28877994]; SULT1C4 (BioGRID) [PMID 33961781]; SYNPO (IntAct/BioGRID) [PMID 26496610]; TERF1 (IntAct/BioGRID) [PMID 32296183]; TES (BioGRID) [PMID 28378594]; TOLLIP (BioGRID) [PMID 33545068]; TRAF2 (IntAct/BioGRID) [PMID 32296183]; TRIB3 (IntAct/BioGRID) [PMID 32296183]; TRIM25 (BioGRID) [PMID 29117863]; TRIM67 (BioGRID) [PMID 36215168]; TRIP6 (IntAct/BioGRID) [PMID 32296183]; TUBB (BioGRID) [PMID 33961781].
MISP interacts with UBXN6 (BioGRID) [PMID 33961781]; VBP1 (IntAct/BioGRID) [PMID 32296183]; VWA2 (BioGRID) [PMID 33961781]; WAPL (BioGRID) [PMID 31010829]; ZDHHC23 (BioGRID) [PMID 33961781]; ZNF585A (BioGRID) [PMID 26496610]; ZNF620 (IntAct/BioGRID) [PMID 32296183]; ZNF774 (IntAct) [PMID 32296183].